Organism: Homo sapiens
Source: ChIP-Atlas target genes
Method: ChIP-seq peaks within 1 kb of the transcription start site, averaged over public experiments; at most 1,000 genes are listed

Genes ranked by mean peak score (59):
CASC3, STAT6, TEX19, ZNF829, ZNF568, GPR137, COL6A1, ARSA, SPRING1, RNFT2, ZNF527, RAB7B, CYP4F11, UBE2QL1, ASGR2, ZNF260, LGR6, ZNF383, HOXB13, CCDC187, ACTN2, CD300A, ZNF566, RASD2, BTN2A2,
FOXK1, ZCCHC24, WASF2, ZNF529, ZNF382, GAGE2C, GAGE2B, GAGE2A, LCK, ZNF571, ZNF540, CMTM3, ESPNL, SCN5A, USP17L5, USP17L30, USP17L29, USP17L28, USP17L27, USP17L26, USP17L25, USP17L24, TMEM114, C2CD2, ZNF233,
KISS1, ZNF773, ATXN7L2, PTPRU, COQ8B, WSCD1, ZNF565, ZNF146, CPN2

Factor: ZNF670 (zinc finger protein 670)
